Set: KEGG_MEDICUS_REFERENCE_COSTAMERE
Species: Homo sapiens
Database: MSigDB 2026.2.Hs, KEGG MEDICUS pathways
Description: Pathway Definition from KEGG: ECM == LAMA == (DAG1+SGC+SSPN) == (DMD+SNTA/B+DTNA+FLNC) == DES == Z-disc. Costamere. Pathway ID: N01816. Pathway type: Reference. Pathway class: nt06539 Cytoskeleton in muscle cells.
Exact source: N01816

Members (17):
- DAG1 (dystroglycan 1)
- DES (desmin)
- DMD (dystrophin)
- DTNA (dystrobrevin alpha)
- FLNC (filamin C)
- LAMA1 (laminin subunit alpha 1)
- LAMA2 (laminin subunit alpha 2)
- SGCA (sarcoglycan alpha)
- SGCB (sarcoglycan beta)
- SGCD (sarcoglycan delta)
- SGCE (sarcoglycan epsilon)
- SGCG (sarcoglycan gamma)
- SGCZ (sarcoglycan zeta)
- SNTA1 (syntrophin alpha 1)
- SNTB1 (syntrophin beta 1)
- SNTB2 (syntrophin beta 2)
- SSPN (sarcospan)
